Inh L3 PVALB SAMD13, allen brain
Homo sapiens, Human Reference Atlas ASCT+B tables

Located in: Primary motor cortex
Organ: allen brain
References: Bakken, Trygve E et al. 2021. “Comparative Cellular Analysis of Motor Cortex in Human, Marmoset and Mouse.” Nature 598 (7879): 111–19. https://doi.org/10.1038/s41586-021-03465-8.; https://doi.org/10.1038/s41586-021-03465-8

Gene markers (2):
SULF1, LOC101928964
